long-chain fatty acid import into peroxisome
Aspergillus nidulans FGSC A4, Gene Ontology annotations

The directed movement of a long-chain fatty acid into a peroxisome. A long-chain fatty acid has an aliphatic tail containing 13 to 22 carbons.

Identifier: GO:0015910
Synonyms: peroxisomal long-chain fatty acid import; peroxisomal long-chain fatty acid uptake
Parent terms: is a long-chain fatty acid transport; is a peroxisomal membrane transport; is a intracellular lipid transport; is a fatty acid transmembrane transport
Aspect: biological process
Evidence codes: IBA biological aspect of ancestor; IEA electronic annotation

Genes annotated directly (3):
- ANIA_01014 (ATP-binding cassette long-chain fatty acid transporter PXA2): involved in, IBA
- ANIA_08280 (medium-chain fatty acid-CoA ligase faaB): involved in, IEA
- pxa1 (putative peroxisomal ABC transporter (PXA1)): involved in, IBA; IEA
